# gmppb

Organism: Homo sapiens
Source: Harmonizome dataset GeneRIF Biological Term Annotations
Set type: biological term
Association: gene-biological term associations from literature-supported statements describing functions of genes
Measurement: association by literature curation

GDP-mannose pyrophosphorylase B. This gene is thought to encode a GDP-mannose pyrophosphorylase. The encoded protein catalyzes the conversion of mannose-1-phosphate and GTP to GDP-mannose, a reaction involved in the production of N-linked oligosaccharides. Alternatively spliced transcript variants encoding distinct isoforms have been described. [provided by RefSeq, Jan 2009] (NCBI Entrez Gene Database, 29925)

Genes (2):
- GMPPA (GDP-mannose pyrophosphorylase A)
- GMPPB (GDP-mannose pyrophosphorylase B)
